Disease: auditory neuropathy-optic atrophy syndrome
Species: Homo sapiens
Database: GenCC gene-disease validity submissions
Identifier: MONDO:0060582

Genes (1):
- FDXR (ferredoxin reductase): strong (autosomal recessive, Labcorp Genetics (formerly Invitae)) PMID:28965846 PMID:29040572; supportive (autosomal recessive, Orphanet) PMID:28965846; strong (autosomal recessive, G2P) PMID:28965846 PMID:30250212
